Relations of Homo sapiens PXN-AS1 in curated interaction databases, through Pathway Commons

PXN-AS1 interacts with TRIM25 (BioGRID) [PMID 29117863].